GOBP_INHIBITORY_CHEMICAL_SYNAPTIC_TRANSMISSION
Mus musculus, MSigDB 2026.2.Mm, GO biological process

inhibitory chemical synaptic transmission

Exact source: GO:0098977

Members (11):
Mdga1, Cntnap2, Clptm1, Gabrb3, Kcnq3, Fmr1, Pvalb, Ptchd1, Atp1a3, Tsc2, Kcnq2
